PD226664
Homo sapiens, Probes & Drugs

Targets (8):
- ALDH1A1 (aldehyde dehydrogenase 1 family member A1): biochemical pActivity 5.0
- HPGD (15-hydroxyprostaglandin dehydrogenase): biochemical pActivity 4.6
- HSD17B10 (hydroxysteroid 17-beta dehydrogenase 10): biochemical pActivity 4.5
- KMT2A (lysine methyltransferase 2A): biochemical pActivity 4.4
- LEF: biochemical pActivity 5.3
- MAPK1 (mitogen-activated protein kinase 1): biochemical pActivity 5.8
- MEN1 (menin 1): biochemical pActivity 4.4
- NPSR1 (neuropeptide S receptor 1): biochemical pActivity 4.6
